Disease: visceral heterotaxy 5
Species: Rattus norvegicus
Database: Alliance of Genome Resources disease annotations
Description: A visceral heterotaxy that is characterized by complete right-to-left reversal of the position of the major thoracic and abdominal organs and that has material basis in heterozygous mutation in the NODAL gene on chromosome 10q22.
Identifier: DOID:758
Synonyms: complete transposition; HTX5; laterality sequence; NODAL-RELATED CONDITION; situs inversus; situs inversus totalis
Parent terms: is a visceral heterotaxy; is a autosomal dominant disease
Evidence codes: IEA electronic annotation

Associated genes (2):
- Zic3 (Zic family zinc finger 3): implicated via orthology, IEA based on ZIC3 (Hsa)
- Nodal (nodal growth differentiation factor): implicated via orthology, IEA based on NODAL (Hsa)
